# dynein complex (GO:0030286)

Organism: Mus musculus
Source: miEAA, GO Annotations indirect mature

microRNAs (27):
mmu-miR-5135 mmu-miR-3099-3p mmu-miR-425-5p mmu-miR-340-5p mmu-miR-3082-5p mmu-miR-3089-5p mmu-miR-181a-5p mmu-miR-139-5p mmu-miR-1195 mmu-miR-709 mmu-miR-759 mmu-miR-17-5p mmu-miR-876-5p mmu-miR-5114 mmu-miR-804 mmu-miR-363-5p mmu-miR-5133 mmu-miR-764-3p mmu-miR-330-5p mmu-miR-326-3p mmu-miR-706 mmu-let-7b-5p mmu-miR-298-5p mmu-miR-7b-5p mmu-miR-3475-3p
mmu-miR-665-3p mmu-miR-1199-5p
